GO term: mitochondrial translational initiation
Species: Xenopus tropicalis
Database: Gene Ontology annotations
Description: The process preceding formation of the peptide bond between the first two amino acids of a protein in a mitochondrion. This includes the formation of a complex of the ribosome, mRNA, and an initiation complex that contains the first aminoacyl-tRNA.
Identifier: GO:0070124
Synonyms: mitochondrial translation initiation
Parent terms: is a translational initiation; part of mitochondrial translation
Aspect: biological process
Evidence codes: IBA biological aspect of ancestor

Genes annotated directly (2):
- mtif3 (mitochondrial translational initiation factor 3): involved in, IBA
- mtif2 (mitochondrial translational initiation factor 2): involved in, IBA
